# tRNA (m1A) methyltransferase complex

Organism: Aspergillus nidulans FGSC A4
Source: Gene Ontology annotations
Aspect: cellular component
Evidence codes: IBA biological aspect of ancestor; IEA electronic annotation

A protein complex involved in the catalysis of the formation of the modified nucleotide 1-methyladenosine (m1A) in tRNA. In yeast, it is a heterotetramer of two subunits, Gcd10p and Gcd14p, while in bacteria and archaea it is a homotetramer.

Genes annotated directly (3):
- trm6 (tRNA 1-methyladenosine methyltransferase subunit GCD10): part of, IBA; IEA
- ANIA_03603 (tRNA (adenine-N(1)-)-methyltransferase): part of, IBA; IEA
- trm61 (tRNA 1-methyladenosine methyltransferase subunit GCD14): part of, IBA; IEA

Identifier: GO:0031515
Parent terms: is a tRNA methyltransferase complex
